RNA surveillance
Schizosaccharomyces pombe, Gene Ontology annotations

A process that identifies and degrades defective or aberrant RNAs.

Identifier: GO:0071025
Synonyms: aberrant RNA catabolic process; RNA quality control
Parent terms: is a RNA catabolic process
Child terms with annotated genes: cytoplasmic RNA surveillance (1); nuclear RNA surveillance (47); tRNA surveillance (18)
Aspect: biological process
Evidence codes: IEA electronic annotation

Genes annotated directly (1):
- dom34 (translation release factor eRF1 family protein): involved in, IEA

Further genes annotated to more specific terms (50):
cti1, nrl1, mtr3, pab2, cbc3, dhp1, air1, pir2, ddb1, mtl1, rna15, fal1, dis3, rrp40, erh1, iss1, mmi1, iss10, srp2, rrp43, mlo3, rrp42, rrp4, pof8, exo2,
pla1, rrp41, rsm1, pnn1, ctr1, cbc2, cbc1, nab2, ubi4, csl4, rex2, mnh1, red1, red5, rrp46, hrb1, cid14, mtr4, swt1, rrp45, rmn1, tol1, mpp6, rrp6, cul4
